# mucopolysaccharidosis type IVB

Organism: Xenopus tropicalis
Source: Alliance of Genome Resources disease annotations
Evidence codes: IEA electronic annotation

A mucopolysaccharidosis IV characterized by skeletal dysplasia, corneal clouding, and increased urinary keratan sulfate excretion that has material basis in homozygous or compound heterozygous mutation in the GLB1 gene on chromosome 3p22.3.

Associated genes (1):
- glb1 (galactosidase beta 1): implicated via orthology, IEA based on GLB1 (Hsa)

Identifier: DOID:0111392
Synonyms: beta-D-galactosidase deficiency; Morquio's disease Type B; Morquio disease B; Morquio disease type B; Morquio syndrome B; Morquio Syndrome, Type B
Parent terms: is a autosomal recessive disease; is a mucopolysaccharidosis IV
